CXCR3-mediated signaling events
Homo sapiens, Harmonizome dataset PID Pathways

Link: http://public.ndexbio.org/#/network/3a38a0ca-6191-11e5-8ac5-06603eb7f303
Set type: pathway
Association: protein-pathway associations from curated pathways
Measurement: association by literature curation

Genes (42):
AKT1, ARRB1, CCL11, CXCL10, CXCL11, CXCL13, CXCL9, CXCR3, DNM1, GNAI1, GNAI2, GNAI3, GNAO1, GNAZ, GNB1, GNG2, HRAS, ITGAL, ITGB2, MAP2K1, MAP2K2, MAP2K3, MAP2K6, MAPK1, MAPK11,
MAPK14, MAPK3, MAPKAP1, MLST8, MTOR, NRAS, PDPK1, PF4, PIK3CA, PIK3CB, PIK3CD, PIK3R1, PIK3R2, PIK3R3, RAF1, RICTOR, SRC
